Gene set: psat1
Organism: Homo sapiens
Source: Harmonizome dataset GeneRIF Biological Term Annotations
Set type: biological term
Association: gene-biological term associations from literature-supported statements describing functions of genes
Measurement: association by literature curation
phosphoserine aminotransferase 1. This gene encodes a member of the class-V pyridoxal-phosphate-dependent aminotransferase family. The encoded protein is a phosphoserine aminotransferase and decreased expression may be associated with schizophrenia. Mutations in this gene are also associated with phosphoserine aminotransferase deficiency. Alternative splicing results in multiple transcript variants. Pseudogenes of this gene have been defined on chromosomes 1, 3, and 8. [provided by RefSeq, Jul 2013] (NCBI Entrez Gene Database, 29968)

Genes (2):
PSAT1 CCND1
